response to growth factor (GO:0070848)
Homo sapiens, miEAA, GO Annotations indirect mature

microRNAs (415):
hsa-let-7a-5p, hsa-let-7b-5p, hsa-let-7c-5p, hsa-let-7d-5p, hsa-let-7e-5p, hsa-let-7f-5p, hsa-let-7g-5p, hsa-let-7i-5p, hsa-miR-1-3p, hsa-miR-100-5p, hsa-miR-105-5p, hsa-miR-106a-3p, hsa-miR-106a-5p, hsa-miR-106b-5p, hsa-miR-10b-5p, hsa-miR-1181, hsa-miR-1182, hsa-miR-1183, hsa-miR-1185-5p, hsa-miR-1197, hsa-miR-1200, hsa-miR-122-5p, hsa-miR-1227-5p, hsa-miR-1229-3p, hsa-miR-124-3p,
hsa-miR-1248, hsa-miR-1249-5p, hsa-miR-1253, hsa-miR-1255a, hsa-miR-1255b-5p, hsa-miR-125a-3p, hsa-miR-125a-5p, hsa-miR-125b-5p, hsa-miR-126-3p, hsa-miR-126-5p, hsa-miR-128-1-5p, hsa-miR-128-2-5p, hsa-miR-128-3p, hsa-miR-1286, hsa-miR-129-2-3p, hsa-miR-1294, hsa-miR-1295b-5p, hsa-miR-1304-3p, hsa-miR-1304-5p, hsa-miR-1307-3p, hsa-miR-130a-3p, hsa-miR-1321, hsa-miR-133b, hsa-miR-135a-5p, hsa-miR-135b-5p,
hsa-miR-138-5p, hsa-miR-140-5p, hsa-miR-141-3p, hsa-miR-143-3p, hsa-miR-145-5p, hsa-miR-1468-3p, hsa-miR-146a-5p, hsa-miR-148a-3p, hsa-miR-148a-5p, hsa-miR-149-3p, hsa-miR-151a-5p, hsa-miR-154-5p, hsa-miR-155-5p, hsa-miR-16-2-3p, hsa-miR-16-5p, hsa-miR-17-5p, hsa-miR-181a-5p, hsa-miR-181b-5p, hsa-miR-181c-5p, hsa-miR-181d-5p, hsa-miR-1825, hsa-miR-1827, hsa-miR-183-5p, hsa-miR-184, hsa-miR-185-3p,
hsa-miR-185-5p, hsa-miR-186-5p, hsa-miR-188-5p, hsa-miR-1912-3p, hsa-miR-1915-3p, hsa-miR-192-3p, hsa-miR-192-5p, hsa-miR-193b-3p, hsa-miR-195-3p, hsa-miR-196a-5p, hsa-miR-196b-5p, hsa-miR-199a-3p, hsa-miR-199a-5p, hsa-miR-199b-5p, hsa-miR-19a-3p, hsa-miR-19b-1-5p, hsa-miR-19b-2-5p, hsa-miR-200a-3p, hsa-miR-200b-3p, hsa-miR-200c-3p, hsa-miR-203a-3p, hsa-miR-2054, hsa-miR-206, hsa-miR-20a-5p, hsa-miR-20b-5p,
hsa-miR-21-5p, hsa-miR-211-3p, hsa-miR-2115-3p, hsa-miR-212-3p, hsa-miR-22-3p, hsa-miR-222-3p, hsa-miR-2392, hsa-miR-23a-3p, hsa-miR-24-3p, hsa-miR-25-3p, hsa-miR-25-5p, hsa-miR-2682-5p, hsa-miR-26a-5p, hsa-miR-26b-5p, hsa-miR-27a-5p, hsa-miR-29a-3p, hsa-miR-29b-3p, hsa-miR-302a-3p, hsa-miR-302a-5p, hsa-miR-302b-3p, hsa-miR-302b-5p, hsa-miR-302c-3p, hsa-miR-302c-5p, hsa-miR-302d-3p, hsa-miR-302d-5p,
hsa-miR-302e, hsa-miR-3074-5p, hsa-miR-30a-3p, hsa-miR-30c-5p, hsa-miR-30d-3p, hsa-miR-30d-5p, hsa-miR-30e-3p, hsa-miR-3133, hsa-miR-3150b-3p, hsa-miR-3157-5p, hsa-miR-3159, hsa-miR-3173-3p, hsa-miR-3175, hsa-miR-3180-5p, hsa-miR-3185, hsa-miR-3187-3p, hsa-miR-3189-5p, hsa-miR-3191-5p, hsa-miR-32-5p, hsa-miR-320a-3p, hsa-miR-320b, hsa-miR-323a-3p, hsa-miR-324-3p, hsa-miR-326, hsa-miR-330-5p,
hsa-miR-331-5p, hsa-miR-335-5p, hsa-miR-338-3p, hsa-miR-33a-5p, hsa-miR-33b-5p, hsa-miR-340-5p, hsa-miR-34a-3p, hsa-miR-34a-5p, hsa-miR-34b-3p, hsa-miR-34b-5p, hsa-miR-34c-5p, hsa-miR-3605-5p, hsa-miR-3609, hsa-miR-3620-3p, hsa-miR-3622b-5p, hsa-miR-363-3p, hsa-miR-365a-3p, hsa-miR-365b-3p, hsa-miR-3660, hsa-miR-367-3p, hsa-miR-3675-5p, hsa-miR-3679-5p, hsa-miR-371a-3p, hsa-miR-371a-5p, hsa-miR-372-3p,
hsa-miR-373-3p, hsa-miR-374b-5p, hsa-miR-375-3p, hsa-miR-377-5p, hsa-miR-378a-3p, hsa-miR-378a-5p, hsa-miR-378b, hsa-miR-378c, hsa-miR-378d, hsa-miR-378e, hsa-miR-378f, hsa-miR-378h, hsa-miR-378i, hsa-miR-382-3p, hsa-miR-383-3p, hsa-miR-383-5p, hsa-miR-3919, hsa-miR-3927-3p, hsa-miR-409-3p, hsa-miR-422a, hsa-miR-423-5p, hsa-miR-425-3p, hsa-miR-4253, hsa-miR-4270, hsa-miR-4273,
hsa-miR-4284, hsa-miR-4289, hsa-miR-429, hsa-miR-4293, hsa-miR-4306, hsa-miR-4316, hsa-miR-4323, hsa-miR-4324, hsa-miR-4325, hsa-miR-4426, hsa-miR-4432, hsa-miR-4434, hsa-miR-4435, hsa-miR-4436a, hsa-miR-4441, hsa-miR-449a, hsa-miR-449c-5p, hsa-miR-4509, hsa-miR-450b-5p, hsa-miR-4510, hsa-miR-4516, hsa-miR-451a, hsa-miR-4520-2-3p, hsa-miR-4520-3p, hsa-miR-4526,
hsa-miR-4529-3p, hsa-miR-4530, hsa-miR-4531, hsa-miR-455-3p, hsa-miR-4638-3p, hsa-miR-4638-5p, hsa-miR-4644, hsa-miR-4647, hsa-miR-4662b, hsa-miR-4668-5p, hsa-miR-4677-3p, hsa-miR-4684-3p, hsa-miR-4689, hsa-miR-4691-3p, hsa-miR-4698, hsa-miR-4699-3p, hsa-miR-4699-5p, hsa-miR-4701-5p, hsa-miR-4712-3p, hsa-miR-4716-3p, hsa-miR-4720-3p, hsa-miR-4723-5p, hsa-miR-4726-3p, hsa-miR-4728-5p, hsa-miR-4739,
hsa-miR-4742-3p, hsa-miR-4744, hsa-miR-4756-5p, hsa-miR-4757-3p, hsa-miR-4762-5p, hsa-miR-4772-3p, hsa-miR-4772-5p, hsa-miR-4784, hsa-miR-4794, hsa-miR-4796-3p, hsa-miR-4797-5p, hsa-miR-4800-3p, hsa-miR-4802-3p, hsa-miR-486-3p, hsa-miR-487b-3p, hsa-miR-494-3p, hsa-miR-495-3p, hsa-miR-496, hsa-miR-5000-3p, hsa-miR-5001-3p, hsa-miR-512-5p, hsa-miR-513c-5p, hsa-miR-514b-5p, hsa-miR-516a-5p, hsa-miR-5187-5p,
hsa-miR-518c-5p, hsa-miR-5197-5p, hsa-miR-519a-3p, hsa-miR-519b-3p, hsa-miR-519c-3p, hsa-miR-519d-3p, hsa-miR-520a-3p, hsa-miR-520b-3p, hsa-miR-520c-3p, hsa-miR-520d-3p, hsa-miR-520e-3p, hsa-miR-522-3p, hsa-miR-526b-3p, hsa-miR-526b-5p, hsa-miR-542-3p, hsa-miR-544b, hsa-miR-548ah-5p, hsa-miR-548aj-5p, hsa-miR-548ao-5p, hsa-miR-548au-3p, hsa-miR-548aw, hsa-miR-548ax, hsa-miR-548f-5p, hsa-miR-548g-5p, hsa-miR-548m,
hsa-miR-548s, hsa-miR-548x-5p, hsa-miR-5589-3p, hsa-miR-561-3p, hsa-miR-564, hsa-miR-568, hsa-miR-5693, hsa-miR-5698, hsa-miR-5701, hsa-miR-5703, hsa-miR-586, hsa-miR-588, hsa-miR-599, hsa-miR-603, hsa-miR-605-3p, hsa-miR-6076, hsa-miR-6077, hsa-miR-6086, hsa-miR-6127, hsa-miR-6129, hsa-miR-6130, hsa-miR-6133, hsa-miR-622, hsa-miR-625-3p, hsa-miR-625-5p,
hsa-miR-637, hsa-miR-638, hsa-miR-6503-3p, hsa-miR-6507-3p, hsa-miR-6509-5p, hsa-miR-6511a-3p, hsa-miR-6511b-3p, hsa-miR-6512-3p, hsa-miR-654-3p, hsa-miR-655-5p, hsa-miR-664a-5p, hsa-miR-6720-5p, hsa-miR-6721-5p, hsa-miR-6731-5p, hsa-miR-6739-3p, hsa-miR-6741-3p, hsa-miR-6746-5p, hsa-miR-675-5p, hsa-miR-6754-5p, hsa-miR-6757-3p, hsa-miR-6757-5p, hsa-miR-6758-5p, hsa-miR-6760-5p, hsa-miR-6761-5p, hsa-miR-6762-5p,
hsa-miR-6764-3p, hsa-miR-6764-5p, hsa-miR-6765-5p, hsa-miR-6770-5p, hsa-miR-6771-5p, hsa-miR-6778-3p, hsa-miR-6784-3p, hsa-miR-6785-5p, hsa-miR-6791-3p, hsa-miR-6794-5p, hsa-miR-6797-3p, hsa-miR-6797-5p, hsa-miR-6817-3p, hsa-miR-6824-3p, hsa-miR-6829-3p, hsa-miR-6831-5p, hsa-miR-6836-3p, hsa-miR-6840-3p, hsa-miR-6845-5p, hsa-miR-6849-3p, hsa-miR-6856-5p, hsa-miR-6862-3p, hsa-miR-6862-5p, hsa-miR-6865-3p, hsa-miR-6866-3p,
hsa-miR-6870-5p, hsa-miR-6873-3p, hsa-miR-6873-5p, hsa-miR-6877-5p, hsa-miR-6883-5p, hsa-miR-6890-3p, hsa-miR-6891-5p, hsa-miR-7-5p, hsa-miR-708-5p, hsa-miR-7110-3p, hsa-miR-7111-5p, hsa-miR-7152-5p, hsa-miR-7156-5p, hsa-miR-744-3p, hsa-miR-744-5p, hsa-miR-765, hsa-miR-7703, hsa-miR-7850-5p, hsa-miR-7977, hsa-miR-8063, hsa-miR-8074, hsa-miR-8085, hsa-miR-8485, hsa-miR-888-3p, hsa-miR-889-5p,
hsa-miR-891a-3p, hsa-miR-891a-5p, hsa-miR-891b, hsa-miR-892b, hsa-miR-92a-1-5p, hsa-miR-92a-2-5p, hsa-miR-92a-3p, hsa-miR-92b-3p, hsa-miR-93-5p, hsa-miR-940, hsa-miR-942-3p, hsa-miR-943, hsa-miR-944, hsa-miR-98-5p, hsa-miR-99a-5p
